# long-chain fatty acid metabolic process

Organism: Caenorhabditis elegans
Source: Gene Ontology annotations
Aspect: biological process
Evidence codes: IBA biological aspect of ancestor; IDA direct assay; IEA electronic annotation; IMP mutant phenotype

The chemical reactions and pathways involving a long-chain fatty acid. A long-chain fatty acid has an aliphatic tail containing 13 to 22 carbons.

Genes annotated directly (5):
- acs-13 (Long-chain-fatty-acid--CoA ligase): involved in, IEA
- acs-3 (Long-chain-fatty-acid--CoA ligase): involved in, IEA
- acs-5 (Long-chain-fatty-acid--CoA ligase): involved in, IEA
- cyp-33E2 (CYtochrome P450 family): involved in, IDA PMID:21309752
- sbp-1 (Processed sterol regulatory element binding protein sbp-1): involved in, IMP PMID:15340492; IMP (has input polyunsaturated fatty acid) PMID:33370778

Genes annotated directly: involved in, IBA (6):
acs-18, acs-15, acs-17, acs-22, acs-20, acs-4

Further genes annotated to more specific terms (10):
C37E2.2 let-767 C37E2.3 ipla-6 lipl-4 C37E2.10 fat-5 fat-6 cTel55X.1 dagl-2

Identifier: GO:0001676
Synonyms: long-chain fatty acid metabolism
Parent terms: is a fatty acid metabolic process
Child terms with annotated genes: arachidonate metabolic process (2); long-chain fatty acid catabolic process (4); long-chain fatty acid biosynthetic process (4)
